Organism: Caenorhabditis elegans
Source: WormEnrichr library Coexpression Predicted GO Biological Process 2018
Set type: genes predicted for the term from their co-expression with genes already linked to it

Genes (200):
Y32F6A.5, sek-4, kmo-1, acy-4, Y40H7A.10, nkb-3, Y32F6A.4, asp-6, pgp-3, Y50D4B.4, aat-4, nrf-5, spl-3, nspg-6, catp-7, haao-1, fat-1, cnnm-2, F56F10.1, col-178, gba-1, Y51A2D.13, asp-1, gpd-3, zipt-2.1,
cgt-2, lipl-5, asp-3, Y51B9A.9, pgp-11, vha-5, cth-2, mans-2, asp-4, osm-11, rhr-1, bckd-1B, Y47G6A.5, acl-7, gpd-2, fce-1, kin-16, sulp-7, R08F11.1, pyk-2, kat-1, trak-1, clc-1, fat-2, abhd-3.2,
abt-4, cdr-2, gcp-2.1, rps-3, ctsa-1.1, klf-1, ipla-1, ltah-1.2, ttm-2, cyp-33C9, acl-12, acox-1.4, asp-2, elo-2, lgmn-1, fshr-1, hacl-1, rme-1, glna-2, cyp-33C7, irg-4, gcy-28, pcp-2, smf-3, elo-1,
asm-2, abhd-3.1, hpd-1, gba-4, F11F1.1, hizr-1, strt-10, K07E3.4, cept-1, ctsa-2, lec-8, pck-2, asp-14, itr-1, acs-1, cpr-6, spl-1, mdh-1, smp-2, ldp-1, cpr-4, lys-1, srdh-1, pcp-1, unc-27,
ctsa-3.1, sma-10, txt-11, B0303.11, K08D8.5, cyp-34A8, pod-2, oatr-1, tdo-2, spp-5, nlp-40, grd-3, aex-1, ech-5, alh-8, amt-4, F09E5.3, pmt-2, gtl-1, R07E3.1, fat-5, cyp-35A2, pept-3, T04A8.7, glna-1,
slc-17.6, ech-7, oct-1, pbo-4, pmt-1, C26B9.5, cat-4, cbl-1, tmem-135, dhcr-24, vha-16, pgm-1, K12H4.7, twk-5, srp-6, F35C8.5, C01B10.3, acox-1.5, Y105C5A.24, nhr-80, F35F10.1, nas-5, gsy-1, cpl-1, ctsa-1.2,
AC3.5, aagr-2, aagr-1, kynu-1, vha-6, F09G2.1, tpi-1, nhr-8, cln-3.1, cpr-9, T25B9.9, R09F10.1, sqv-4, col-42, hxk-2, cyp-34A9, drd-1, swt-6, sulp-2, gta-1, nekl-2, erm-1, cpr-3, apy-1, F19C7.4,
vglu-3, coq-1, fbl-1, C49C3.9, fat-6, fbp-1, nstp-2, csq-1, twk-1, asp-5, acly-1, elo-6, skpo-1, rps-4, elo-5, lys-2, Y7A5A.1, dct-17, sptl-1, R102.4, slc-17.4, bcat-1, C31H5.6, F32H5.1, fat-4

Gene list: phenol-containing compound biosynthetic process (GO:0046189)
